R5stR
Caenorhabditis elegans, WormBase anatomy annotations

Post-embryonic cell of pedigree V6R.ppppaapp, male sensory rays, structural cell.

Identifier: WBbt:0004019
Synonyms: V6R.ppppaapp
Parent terms: is a post-embryonic cell; is a ray structural cell; part of ray 5 right

Genes expressed here (10):
- rcan-1 (Calcipressin-like protein): uncertain, WBPaper00005829
- plx-2 (Plexin-2): WBPaper00006490
- ceh-13 (Homeobox protein ceh-13): WBPaper00005911
- hsp-43 (SHSP domain-containing protein): uncertain, WBPaper00004387
- ram-5 (ZP domain-containing protein): WBPaper00004197
- mab-7 (Protein male abnormal 7): WBPaper00031131
- chn-1 (E3 ubiquitin-protein ligase CHIP): uncertain, WBPaper00006537
- sin-3 (Paired amphipathic helix protein sin-3): WBPaper00029394
- unc-130 (Forkhead box protein unc-130): WBPaper00004380
- eff-1 (Protein kinase domain-containing protein): uncertain, WBPaper00005122

Genes expressed here: uncertain, WBPaper00013489 (13):
- cwp-2 (uncharacterized protein)
- hlh-10 (Helix-loop-helix protein 10)
- srw-140 (G-protein coupled receptors family 1 profile domain-containing protein)
- AH6.3 (uncharacterized protein)
- egl-46 (Transcription factor egl-46)
- ceh-48 (One cut domain family member)
- cwp-4 (Coexpressed With Polycystins)
- cwp-3 (Coexpressed With Polycystins)
- twk-9 (Potassium channel domain-containing protein;TWiK family of potassium channels protein 9)
- ces-2 (Transcription factor ces-2)
- aptf-4 (Transcription factor aptf-4)
- cwp-1 (uncharacterized protein)
- tbb-4 (Tubulin beta-4 chain)
